antennal trichoid sensillum at4
Drosophila melanogaster, Alliance of Genome Resources curated wild-type expression

Olfactory trichoid sensillum of antennal segment 3 that houses the dendrites of ORNs Or47b and Or88a, with a subset additionally housing an ORN Or65a dendrite (Grabe et al., 2016; Gonzales et al., 2021). There are more of these sensilla in males than females (Grabe et al, 2016).

Identifier: FBbt:00067010
Parent terms: is a trichoid sensillum of antennal segment 3
Child terms with annotated genes: antennal trichoid sensillum T2 (3); antennal trichoid sensillum T3 (3)

Genes expressed here (4):
- Alh (Alhambra): (adult stage, in situ reporter) PMID:27093619; (pharate adult stage P9, in situ reporter) PMID:27093619; 13 more
- Or47b (Odorant receptor 47b): (adult stage, in situ reporter) PMID:20551440; (adult stage, in situ reporter) PMID:16139208
- Or65a (Odorant receptor 65a): (adult stage, in situ reporter) PMID:20551440; (adult stage, in situ reporter); 2 more
- Or88a (Odorant receptor 88a): (adult stage, in situ reporter) PMID:16139208

Further genes annotated to more specific terms (3):
- lush (lush)
- Obp83a (Odorant-binding protein 83a)
- Obp83b (Odorant-binding protein 83b)
